Regulator (lncRNA or gene): MKLN1<U+2011>AS
Species: Homo sapiens
Database: LncTarD

Positively regulated targets (1):
- HDGF (heparin binding growth factor): Hepatocellular carcinoma, ceRNA(miR-654-3p), cancer progression(+); PMID 33000222
